# SREBF2 (sterol regulatory element binding transcription factor 2) (part 3 of 8)

Organism: Homo sapiens
Source: GTRD 20.06
Method: at least one ChIP-seq meta-cluster of the factor in the promoter, -1000 to +100 bp from the transcription start site

Bound genes, continued:
ENSG00000198948, ENSG00000200084, ENSG00000201533, ENSG00000201581, ENSG00000202360, ENSG00000203321, ENSG00000203395, ENSG00000203397, ENSG00000203414, ENSG00000203441, ENSG00000203497, ENSG00000203546, ENSG00000203616, ENSG00000203706, ENSG00000203709, ENSG00000203761, ENSG00000203804, ENSG00000203825, ENSG00000204055, ENSG00000204060, ENSG00000204071, ENSG00000204352, ENSG00000204429, ENSG00000204434, ENSG00000204685,
ENSG00000204709, ENSG00000204791, ENSG00000204860, ENSG00000204894, ENSG00000205018, ENSG00000205105, ENSG00000205266, ENSG00000205360, ENSG00000205361, ENSG00000205452, ENSG00000205464, ENSG00000205534, ENSG00000205622, ENSG00000205716, ENSG00000205794, ENSG00000206120, ENSG00000206145, ENSG00000206417, ENSG00000206549, ENSG00000206828, ENSG00000212127, ENSG00000212961, ENSG00000212978, ENSG00000213018, ENSG00000213036,
ENSG00000213076, ENSG00000213080, ENSG00000213082, ENSG00000213120, ENSG00000213133, ENSG00000213149, ENSG00000213157, ENSG00000213159, ENSG00000213160, ENSG00000213201, ENSG00000213204, ENSG00000213205, ENSG00000213232, ENSG00000213297, ENSG00000213362, ENSG00000213386, ENSG00000213434, ENSG00000213438, ENSG00000213453, ENSG00000213513, ENSG00000213539, ENSG00000213569, ENSG00000213601, ENSG00000213612, ENSG00000213630,
ENSG00000213642, ENSG00000213645, ENSG00000213683, ENSG00000213697, ENSG00000213770, ENSG00000213790, ENSG00000213866, ENSG00000213888, ENSG00000213904, ENSG00000213946, ENSG00000213999, ENSG00000214018, ENSG00000214077, ENSG00000214106, ENSG00000214132, ENSG00000214189, ENSG00000214190, ENSG00000214210, ENSG00000214264, ENSG00000214265, ENSG00000214269, ENSG00000214273, ENSG00000214330, ENSG00000214347, ENSG00000214439,
ENSG00000214455, ENSG00000214525, ENSG00000214559, ENSG00000214646, ENSG00000214796, ENSG00000214812, ENSG00000214815, ENSG00000214820, ENSG00000214826, ENSG00000214832, ENSG00000214867, ENSG00000214900, ENSG00000214973, ENSG00000214999, ENSG00000215006, ENSG00000215023, ENSG00000215067, ENSG00000215105, ENSG00000215117, ENSG00000215146, ENSG00000215154, ENSG00000215158, ENSG00000215165, ENSG00000215237, ENSG00000215270,
ENSG00000215311, ENSG00000215326, ENSG00000215353, ENSG00000215368, ENSG00000215398, ENSG00000215440, ENSG00000215447, ENSG00000215464, ENSG00000215477, ENSG00000215478, ENSG00000215493, ENSG00000215512, ENSG00000215571, ENSG00000215572, ENSG00000215720, ENSG00000215734, ENSG00000215765, ENSG00000215790, ENSG00000215802, ENSG00000215838, ENSG00000215840, ENSG00000215878, ENSG00000215909, ENSG00000216307, ENSG00000216331,
ENSG00000216676, ENSG00000216723, ENSG00000216775, ENSG00000217004, ENSG00000217314, ENSG00000217624, ENSG00000217643, ENSG00000217801, ENSG00000217825, ENSG00000217862, ENSG00000217950, ENSG00000218018, ENSG00000218027, ENSG00000218226, ENSG00000218350, ENSG00000218418, ENSG00000218586, ENSG00000218676, ENSG00000218772, ENSG00000218976, ENSG00000218980, ENSG00000219186, ENSG00000219201, ENSG00000219294, ENSG00000219375,
ENSG00000219507, ENSG00000219608, ENSG00000219681, ENSG00000219682, ENSG00000219700, ENSG00000219891, ENSG00000219926, ENSG00000219986, ENSG00000219993, ENSG00000220139, ENSG00000220204, ENSG00000220267, ENSG00000220412, ENSG00000220483, ENSG00000220583, ENSG00000220635, ENSG00000220666, ENSG00000220730, ENSG00000220734, ENSG00000220804, ENSG00000220884, ENSG00000221857, ENSG00000221990, ENSG00000223377, ENSG00000223473,
ENSG00000223475, ENSG00000223478, ENSG00000223508, ENSG00000223509, ENSG00000223546, ENSG00000223559, ENSG00000223599, ENSG00000223612, ENSG00000223635, ENSG00000223650, ENSG00000223653, ENSG00000223723, ENSG00000223725, ENSG00000223734, ENSG00000223745, ENSG00000223749, ENSG00000223768, ENSG00000223791, ENSG00000223797, ENSG00000223799, ENSG00000223813, ENSG00000223897, ENSG00000223920, ENSG00000223935, ENSG00000224032,
ENSG00000224040, ENSG00000224043, ENSG00000224079, ENSG00000224086, ENSG00000224097, ENSG00000224157, ENSG00000224167, ENSG00000224172, ENSG00000224277, ENSG00000224311, ENSG00000224318, ENSG00000224334, ENSG00000224337, ENSG00000224341, ENSG00000224358, ENSG00000224361, ENSG00000224412, ENSG00000224418, ENSG00000224441, ENSG00000224448, ENSG00000224458, ENSG00000224466, ENSG00000224467, ENSG00000224476, ENSG00000224505,
ENSG00000224540, ENSG00000224555, ENSG00000224565, ENSG00000224579, ENSG00000224604, ENSG00000224614, ENSG00000224616, ENSG00000224637, ENSG00000224647, ENSG00000224669, ENSG00000224677, ENSG00000224680, ENSG00000224713, ENSG00000224723, ENSG00000224727, ENSG00000224728, ENSG00000224786, ENSG00000224806, ENSG00000224807, ENSG00000224829, ENSG00000224861, ENSG00000224887, ENSG00000224897, ENSG00000224963, ENSG00000225008,
ENSG00000225027, ENSG00000225028, ENSG00000225039, ENSG00000225122, ENSG00000225138, ENSG00000225142, ENSG00000225169, ENSG00000225173, ENSG00000225194, ENSG00000225205, ENSG00000225216, ENSG00000225238, ENSG00000225259, ENSG00000225264, ENSG00000225293, ENSG00000225302, ENSG00000225386, ENSG00000225398, ENSG00000225422, ENSG00000225446, ENSG00000225510, ENSG00000225511, ENSG00000225513, ENSG00000225521, ENSG00000225530,
ENSG00000225574, ENSG00000225585, ENSG00000225603, ENSG00000225642, ENSG00000225675, ENSG00000225693, ENSG00000225727, ENSG00000225742, ENSG00000225760, ENSG00000225774, ENSG00000225806, ENSG00000225850, ENSG00000225864, ENSG00000225870, ENSG00000225871, ENSG00000225880, ENSG00000225885, ENSG00000225905, ENSG00000225914, ENSG00000225938, ENSG00000225964, ENSG00000225969, ENSG00000225975, ENSG00000225979, ENSG00000225981,
ENSG00000226028, ENSG00000226036, ENSG00000226040, ENSG00000226054, ENSG00000226074, ENSG00000226081, ENSG00000226085, ENSG00000226121, ENSG00000226200, ENSG00000226212, ENSG00000226268, ENSG00000226301, ENSG00000226330, ENSG00000226355, ENSG00000226386, ENSG00000226400, ENSG00000226419, ENSG00000226425, ENSG00000226427, ENSG00000226432, ENSG00000226435, ENSG00000226445, ENSG00000226478, ENSG00000226507, ENSG00000226510,
ENSG00000226536, ENSG00000226549, ENSG00000226553, ENSG00000226557, ENSG00000226558, ENSG00000226564, ENSG00000226641, ENSG00000226659, ENSG00000226668, ENSG00000226677, ENSG00000226745, ENSG00000226747, ENSG00000226767, ENSG00000226803, ENSG00000226819, ENSG00000226853, ENSG00000226856, ENSG00000226864, ENSG00000226886, ENSG00000226912, ENSG00000226933, ENSG00000226944, ENSG00000226954, ENSG00000226986, ENSG00000227001,
ENSG00000227014, ENSG00000227018, ENSG00000227028, ENSG00000227036, ENSG00000227078, ENSG00000227087, ENSG00000227097, ENSG00000227110, ENSG00000227113, ENSG00000227141, ENSG00000227175, ENSG00000227195, ENSG00000227203, ENSG00000227205, ENSG00000227254, ENSG00000227262, ENSG00000227288, ENSG00000227295, ENSG00000227376, ENSG00000227397, ENSG00000227398, ENSG00000227413, ENSG00000227438, ENSG00000227468, ENSG00000227491,
ENSG00000227492, ENSG00000227540, ENSG00000227543, ENSG00000227589, ENSG00000227653, ENSG00000227671, ENSG00000227685, ENSG00000227700, ENSG00000227702, ENSG00000227709, ENSG00000227725, ENSG00000227742, ENSG00000227766, ENSG00000227775, ENSG00000227799, ENSG00000227817, ENSG00000227910, ENSG00000227946, ENSG00000227953, ENSG00000227959, ENSG00000228015, ENSG00000228043, ENSG00000228044, ENSG00000228078, ENSG00000228132,
ENSG00000228146, ENSG00000228158, ENSG00000228175, ENSG00000228184, ENSG00000228218, ENSG00000228232, ENSG00000228242, ENSG00000228252, ENSG00000228259, ENSG00000228261, ENSG00000228265, ENSG00000228274, ENSG00000228283, ENSG00000228288, ENSG00000228293, ENSG00000228305, ENSG00000228323, ENSG00000228327, ENSG00000228340, ENSG00000228350, ENSG00000228393, ENSG00000228404, ENSG00000228430, ENSG00000228432, ENSG00000228477,
ENSG00000228485, ENSG00000228519, ENSG00000228532, ENSG00000228612, ENSG00000228616, ENSG00000228620, ENSG00000228624, ENSG00000228667, ENSG00000228703, ENSG00000228709, ENSG00000228782, ENSG00000228791, ENSG00000228801, ENSG00000228816, ENSG00000228903, ENSG00000228917, ENSG00000228953, ENSG00000228956, ENSG00000228966, ENSG00000228986, ENSG00000228998, ENSG00000229020, ENSG00000229048, ENSG00000229068, ENSG00000229106,
ENSG00000229107, ENSG00000229167, ENSG00000229228, ENSG00000229237, ENSG00000229259, ENSG00000229291, ENSG00000229358, ENSG00000229367, ENSG00000229388, ENSG00000229435, ENSG00000229485, ENSG00000229497, ENSG00000229511, ENSG00000229539, ENSG00000229582, ENSG00000229590, ENSG00000229666, ENSG00000229694, ENSG00000229703, ENSG00000229715, ENSG00000229716, ENSG00000229766, ENSG00000229782, ENSG00000229785, ENSG00000229836,
ENSG00000229862, ENSG00000229922, ENSG00000229931, ENSG00000229946, ENSG00000229947, ENSG00000229970, ENSG00000229989, ENSG00000230021, ENSG00000230022, ENSG00000230039, ENSG00000230068, ENSG00000230079, ENSG00000230080, ENSG00000230084, ENSG00000230091, ENSG00000230092, ENSG00000230097, ENSG00000230098, ENSG00000230104, ENSG00000230122, ENSG00000230142, ENSG00000230157, ENSG00000230183, ENSG00000230185, ENSG00000230204,
ENSG00000230216, ENSG00000230313, ENSG00000230337, ENSG00000230385, ENSG00000230409, ENSG00000230438, ENSG00000230457, ENSG00000230500, ENSG00000230521, ENSG00000230530, ENSG00000230535, ENSG00000230555, ENSG00000230571, ENSG00000230626, ENSG00000230641, ENSG00000230647, ENSG00000230658, ENSG00000230665, ENSG00000230690, ENSG00000230695, ENSG00000230715, ENSG00000230756, ENSG00000230769, ENSG00000230796, ENSG00000230821,
ENSG00000230865, ENSG00000230866, ENSG00000230899, ENSG00000230910, ENSG00000230914, ENSG00000230955, ENSG00000230992, ENSG00000230997, ENSG00000231027, ENSG00000231069, ENSG00000231102, ENSG00000231130, ENSG00000231147, ENSG00000231154, ENSG00000231160, ENSG00000231167, ENSG00000231170, ENSG00000231184, ENSG00000231188, ENSG00000231208, ENSG00000231240, ENSG00000231245, ENSG00000231294, ENSG00000231304, ENSG00000231346,
ENSG00000231392, ENSG00000231441, ENSG00000231466, ENSG00000231467, ENSG00000231471, ENSG00000231513, ENSG00000231516, ENSG00000231566, ENSG00000231584, ENSG00000231588, ENSG00000231643, ENSG00000231655, ENSG00000231686, ENSG00000231711, ENSG00000231744, ENSG00000231770, ENSG00000231793, ENSG00000231802, ENSG00000231808, ENSG00000231827, ENSG00000231840, ENSG00000231856, ENSG00000231881, ENSG00000231909, ENSG00000231916,
ENSG00000231920, ENSG00000231937, ENSG00000232022, ENSG00000232063, ENSG00000232065, ENSG00000232098, ENSG00000232104, ENSG00000232117, ENSG00000232121, ENSG00000232161, ENSG00000232174, ENSG00000232185, ENSG00000232187, ENSG00000232203, ENSG00000232230, ENSG00000232265, ENSG00000232273, ENSG00000232298, ENSG00000232332, ENSG00000232352, ENSG00000232380, ENSG00000232389, ENSG00000232412, ENSG00000232460, ENSG00000232480,
ENSG00000232487, ENSG00000232504, ENSG00000232546, ENSG00000232549, ENSG00000232553, ENSG00000232599, ENSG00000232600, ENSG00000232603, ENSG00000232605, ENSG00000232702, ENSG00000232725, ENSG00000232736, ENSG00000232742, ENSG00000232789, ENSG00000232794, ENSG00000232799, ENSG00000232815, ENSG00000232882, ENSG00000232912, ENSG00000233008, ENSG00000233028, ENSG00000233038, ENSG00000233058, ENSG00000233070, ENSG00000233073,
ENSG00000233098, ENSG00000233155, ENSG00000233183, ENSG00000233203, ENSG00000233225, ENSG00000233243, ENSG00000233246, ENSG00000233247, ENSG00000233313, ENSG00000233327, ENSG00000233328, ENSG00000233347, ENSG00000233396, ENSG00000233437, ENSG00000233457, ENSG00000233483, ENSG00000233509, ENSG00000233529, ENSG00000233547, ENSG00000233588, ENSG00000233639, ENSG00000233656, ENSG00000233673, ENSG00000233695, ENSG00000233723,
ENSG00000233766, ENSG00000233792, ENSG00000233797, ENSG00000233806, ENSG00000233825, ENSG00000233827, ENSG00000233836, ENSG00000233850, ENSG00000233871, ENSG00000233905, ENSG00000233915, ENSG00000233918, ENSG00000233937, ENSG00000233951, ENSG00000233962, ENSG00000233966, ENSG00000233980, ENSG00000234008, ENSG00000234025, ENSG00000234043, ENSG00000234062, ENSG00000234091, ENSG00000234142, ENSG00000234177, ENSG00000234233,
ENSG00000234261, ENSG00000234283, ENSG00000234297, ENSG00000234336, ENSG00000234350, ENSG00000234355, ENSG00000234383, ENSG00000234402, ENSG00000234494, ENSG00000234496, ENSG00000234509, ENSG00000234515, ENSG00000234518, ENSG00000234534, ENSG00000234556, ENSG00000234571, ENSG00000234575, ENSG00000234589, ENSG00000234595, ENSG00000234607, ENSG00000234627, ENSG00000234629, ENSG00000234636, ENSG00000234663, ENSG00000234688,
ENSG00000234690, ENSG00000234695, ENSG00000234699, ENSG00000234709, ENSG00000234713, ENSG00000234773, ENSG00000234775, ENSG00000234784, ENSG00000234816, ENSG00000234832, ENSG00000234927, ENSG00000235010, ENSG00000235013, ENSG00000235051, ENSG00000235058, ENSG00000235084, ENSG00000235095, ENSG00000235101, ENSG00000235105, ENSG00000235108, ENSG00000235115, ENSG00000235151, ENSG00000235159, ENSG00000235214, ENSG00000235240,
ENSG00000235280, ENSG00000235290, ENSG00000235316, ENSG00000235333, ENSG00000235338, ENSG00000235351, ENSG00000235415, ENSG00000235438, ENSG00000235500, ENSG00000235501, ENSG00000235510, ENSG00000235513, ENSG00000235522, ENSG00000235546, ENSG00000235554, ENSG00000235581, ENSG00000235636, ENSG00000235663, ENSG00000235734, ENSG00000235790, ENSG00000235848, ENSG00000235876, ENSG00000235888, ENSG00000235910, ENSG00000235944,
ENSG00000235988, ENSG00000235994, ENSG00000236008, ENSG00000236021, ENSG00000236080, ENSG00000236107, ENSG00000236153, ENSG00000236165, ENSG00000236200, ENSG00000236269, ENSG00000236278, ENSG00000236333, ENSG00000236355, ENSG00000236380, ENSG00000236382, ENSG00000236437, ENSG00000236440, ENSG00000236456, ENSG00000236514, ENSG00000236519, ENSG00000236567, ENSG00000236583, ENSG00000236617, ENSG00000236643, ENSG00000236677,
ENSG00000236698, ENSG00000236773, ENSG00000236816, ENSG00000236834, ENSG00000236894, ENSG00000236939, ENSG00000237004, ENSG00000237008, ENSG00000237021, ENSG00000237025, ENSG00000237054, ENSG00000237074, ENSG00000237090, ENSG00000237130, ENSG00000237158, ENSG00000237206, ENSG00000237249, ENSG00000237264, ENSG00000237265, ENSG00000237276, ENSG00000237298, ENSG00000237301, ENSG00000237351, ENSG00000237352, ENSG00000237398,
ENSG00000237426, ENSG00000237436, ENSG00000237438, ENSG00000237451, ENSG00000237517, ENSG00000237580, ENSG00000237584, ENSG00000237637, ENSG00000237653, ENSG00000237661, ENSG00000237682, ENSG00000237716, ENSG00000237753, ENSG00000237782, ENSG00000237810, ENSG00000237854, ENSG00000237863, ENSG00000237864, ENSG00000237920, ENSG00000237931, ENSG00000237945, ENSG00000237955, ENSG00000237980, ENSG00000238041, ENSG00000238045,
ENSG00000238049, ENSG00000238058, ENSG00000238094, ENSG00000238110, ENSG00000238123, ENSG00000238132, ENSG00000238164, ENSG00000238165, ENSG00000238166, ENSG00000238188, ENSG00000238225, ENSG00000238249, ENSG00000238275, ENSG00000238286, ENSG00000238287, ENSG00000238290, ENSG00000239392, ENSG00000239408, ENSG00000239443, ENSG00000239445, ENSG00000239455, ENSG00000239465, ENSG00000239500, ENSG00000239523, ENSG00000239539,
ENSG00000239569, ENSG00000239831, ENSG00000239881, ENSG00000239911, ENSG00000239941, ENSG00000239944, ENSG00000239969, ENSG00000239985, ENSG00000240002, ENSG00000240006, ENSG00000240033, ENSG00000240050, ENSG00000240063, ENSG00000240338, ENSG00000240429, ENSG00000240477, ENSG00000240524, ENSG00000240652, ENSG00000240673, ENSG00000240761, ENSG00000240790, ENSG00000240875, ENSG00000241318, ENSG00000241353, ENSG00000241411,
ENSG00000241439, ENSG00000241532, ENSG00000241572, ENSG00000241622, ENSG00000241627, ENSG00000241661, ENSG00000241721, ENSG00000241859, ENSG00000241889, ENSG00000241946, ENSG00000241990, ENSG00000242001, ENSG00000242073, ENSG00000242147, ENSG00000242242, ENSG00000242244, ENSG00000242337, ENSG00000242352, ENSG00000242411, ENSG00000242440, ENSG00000242444, ENSG00000242686, ENSG00000242687, ENSG00000242759, ENSG00000242797,
ENSG00000242908, ENSG00000242953, ENSG00000242960, ENSG00000242992, ENSG00000243014, ENSG00000243024, ENSG00000243085, ENSG00000243280, ENSG00000243289, ENSG00000243304, ENSG00000243347, ENSG00000243501, ENSG00000243538, ENSG00000243679, ENSG00000243766, ENSG00000243810, ENSG00000243915, ENSG00000243961, ENSG00000243974, ENSG00000243993, ENSG00000244009, ENSG00000244036, ENSG00000244039, ENSG00000244144, ENSG00000244153,
ENSG00000244171, ENSG00000244239, ENSG00000244286, ENSG00000244300, ENSG00000244361, ENSG00000244479, ENSG00000244490, ENSG00000244513, ENSG00000244560, ENSG00000244561, ENSG00000244573, ENSG00000244619, ENSG00000244627, ENSG00000244668, ENSG00000244879, ENSG00000245059, ENSG00000245281, ENSG00000245322, ENSG00000245468, ENSG00000245526, ENSG00000245552, ENSG00000245662, ENSG00000245694, ENSG00000245750, ENSG00000245768,
ENSG00000245904, ENSG00000245910, ENSG00000245958, ENSG00000246095, ENSG00000246100, ENSG00000246250, ENSG00000246263, ENSG00000246323, ENSG00000246560, ENSG00000246596, ENSG00000246627, ENSG00000246877, ENSG00000246889, ENSG00000246982, ENSG00000247199, ENSG00000247317, ENSG00000247324, ENSG00000247381, ENSG00000247735, ENSG00000247872, ENSG00000248092, ENSG00000248101, ENSG00000248118, ENSG00000248121, ENSG00000248127,
ENSG00000248161, ENSG00000248235, ENSG00000248275, ENSG00000248278, ENSG00000248334, ENSG00000248337, ENSG00000248394, ENSG00000248457, ENSG00000248503, ENSG00000248521, ENSG00000248532, ENSG00000248587, ENSG00000248590, ENSG00000248668, ENSG00000248682, ENSG00000248693, ENSG00000248711, ENSG00000248725, ENSG00000248727, ENSG00000248767, ENSG00000248780, ENSG00000248884, ENSG00000248925, ENSG00000248955, ENSG00000248993,
ENSG00000248996, ENSG00000248999, ENSG00000249013, ENSG00000249014, ENSG00000249085, ENSG00000249096, ENSG00000249116, ENSG00000249129, ENSG00000249141, ENSG00000249149, ENSG00000249237, ENSG00000249240, ENSG00000249249, ENSG00000249266, ENSG00000249319, ENSG00000249330, ENSG00000249345, ENSG00000249359, ENSG00000249360, ENSG00000249372, ENSG00000249410, ENSG00000249421, ENSG00000249494, ENSG00000249572, ENSG00000249590,
ENSG00000249599, ENSG00000249650, ENSG00000249673, ENSG00000249679, ENSG00000249738, ENSG00000249740, ENSG00000249741, ENSG00000249786, ENSG00000249790, ENSG00000249846, ENSG00000249881, ENSG00000249898, ENSG00000249936, ENSG00000249967, ENSG00000250030, ENSG00000250031, ENSG00000250039, ENSG00000250061, ENSG00000250159, ENSG00000250202, ENSG00000250222, ENSG00000250238, ENSG00000250243, ENSG00000250247, ENSG00000250264,
ENSG00000250299, ENSG00000250316, ENSG00000250339, ENSG00000250343, ENSG00000250347, ENSG00000250349, ENSG00000250362, ENSG00000250385, ENSG00000250417, ENSG00000250432, ENSG00000250448, ENSG00000250507, ENSG00000250508, ENSG00000250517, ENSG00000250538, ENSG00000250600, ENSG00000250613, ENSG00000250622, ENSG00000250644, ENSG00000250645, ENSG00000250654, ENSG00000250666, ENSG00000250715, ENSG00000250727, ENSG00000250762,
ENSG00000250770, ENSG00000250850, ENSG00000250853, ENSG00000250900, ENSG00000250906, ENSG00000250923, ENSG00000250929, ENSG00000250938, ENSG00000250939, ENSG00000250966, ENSG00000250979, ENSG00000251015, ENSG00000251107, ENSG00000251108, ENSG00000251112, ENSG00000251131, ENSG00000251151, ENSG00000251161, ENSG00000251203, ENSG00000251204, ENSG00000251250, ENSG00000251273, ENSG00000251298, ENSG00000251317, ENSG00000251396,
ENSG00000251405, ENSG00000251445, ENSG00000251450, ENSG00000251461, ENSG00000251467, ENSG00000251483, ENSG00000251535, ENSG00000251537, ENSG00000251569, ENSG00000251583, ENSG00000251593, ENSG00000251604, ENSG00000251627, ENSG00000251648, ENSG00000251670, ENSG00000252139, ENSG00000252211, ENSG00000252410, ENSG00000253133, ENSG00000253172, ENSG00000253186, ENSG00000253213, ENSG00000253218, ENSG00000253224, ENSG00000253227,
ENSG00000253266, ENSG00000253288, ENSG00000253320, ENSG00000253341, ENSG00000253379, ENSG00000253390, ENSG00000253395, ENSG00000253477, ENSG00000253483, ENSG00000253535, ENSG00000253541, ENSG00000253549, ENSG00000253552, ENSG00000253553, ENSG00000253563, ENSG00000253569, ENSG00000253582, ENSG00000253603, ENSG00000253606, ENSG00000253618, ENSG00000253633, ENSG00000253653, ENSG00000253666, ENSG00000253669, ENSG00000253688,
ENSG00000253695, ENSG00000253697, ENSG00000253720, ENSG00000253799, ENSG00000253823, ENSG00000253882, ENSG00000253884, ENSG00000253893, ENSG00000253917, ENSG00000253919, ENSG00000253954, ENSG00000253971, ENSG00000253981, ENSG00000254010, ENSG00000254013, ENSG00000254027, ENSG00000254064, ENSG00000254067, ENSG00000254105, ENSG00000254114, ENSG00000254190, ENSG00000254197, ENSG00000254240, ENSG00000254244, ENSG00000254271,
ENSG00000254286, ENSG00000254294, ENSG00000254320, ENSG00000254332, ENSG00000254333, ENSG00000254348, ENSG00000254479, ENSG00000254481, ENSG00000254483, ENSG00000254502, ENSG00000254518, ENSG00000254547, ENSG00000254553, ENSG00000254554, ENSG00000254610, ENSG00000254635, ENSG00000254670, ENSG00000254678, ENSG00000254692, ENSG00000254699, ENSG00000254706, ENSG00000254727, ENSG00000254728, ENSG00000254732, ENSG00000254733,
ENSG00000254762, ENSG00000254779, ENSG00000254791, ENSG00000254854, ENSG00000254855, ENSG00000254860, ENSG00000254871, ENSG00000254893, ENSG00000254929, ENSG00000254935, ENSG00000254973, ENSG00000254979, ENSG00000255050, ENSG00000255073, ENSG00000255085, ENSG00000255104, ENSG00000255111, ENSG00000255121, ENSG00000255136, ENSG00000255138, ENSG00000255139, ENSG00000255144, ENSG00000255145, ENSG00000255166, ENSG00000255182,
ENSG00000255193, ENSG00000255198, ENSG00000255234, ENSG00000255236, ENSG00000255254, ENSG00000255270, ENSG00000255292, ENSG00000255293, ENSG00000255432, ENSG00000255439, ENSG00000255443, ENSG00000255463, ENSG00000255507, ENSG00000255508, ENSG00000255513, ENSG00000255517, ENSG00000255533, ENSG00000255551, ENSG00000255568, ENSG00000255581, ENSG00000255585, ENSG00000255595, ENSG00000255642, ENSG00000255663, ENSG00000255730,
ENSG00000255734, ENSG00000255786, ENSG00000255835, ENSG00000255838, ENSG00000255864, ENSG00000255872, ENSG00000255875, ENSG00000255909, ENSG00000255921, ENSG00000255949, ENSG00000255966, ENSG00000255968, ENSG00000255977, ENSG00000255992, ENSG00000256028, ENSG00000256030, ENSG00000256073, ENSG00000256100, ENSG00000256108, ENSG00000256128, ENSG00000256167, ENSG00000256196, ENSG00000256206, ENSG00000256372, ENSG00000256377,
ENSG00000256407, ENSG00000256450, ENSG00000256500, ENSG00000256514, ENSG00000256591, ENSG00000256594, ENSG00000256615, ENSG00000256632, ENSG00000256633, ENSG00000256646, ENSG00000256704, ENSG00000256717, ENSG00000256742, ENSG00000256779, ENSG00000256803, ENSG00000256825, ENSG00000256861, ENSG00000256902, ENSG00000256913, ENSG00000256948, ENSG00000256950, ENSG00000256951, ENSG00000256963, ENSG00000256966, ENSG00000256982,
ENSG00000257052, ENSG00000257065, ENSG00000257126, ENSG00000257135, ENSG00000257155, ENSG00000257199, ENSG00000257221, ENSG00000257252, ENSG00000257303, ENSG00000257319, ENSG00000257327, ENSG00000257341, ENSG00000257360, ENSG00000257364, ENSG00000257379, ENSG00000257433, ENSG00000257488, ENSG00000257489, ENSG00000257512, ENSG00000257564, ENSG00000257582, ENSG00000257599, ENSG00000257622, ENSG00000257657, ENSG00000257674,
ENSG00000257718, ENSG00000257763, ENSG00000257767, ENSG00000257800, ENSG00000257830, ENSG00000257878, ENSG00000257883, ENSG00000257921, ENSG00000257935, ENSG00000258017, ENSG00000258048, ENSG00000258072, ENSG00000258082, ENSG00000258101, ENSG00000258128, ENSG00000258153, ENSG00000258186, ENSG00000258197, ENSG00000258224, ENSG00000258233, ENSG00000258256, ENSG00000258273, ENSG00000258285, ENSG00000258290, ENSG00000258300,
ENSG00000258311, ENSG00000258376, ENSG00000258384, ENSG00000258404, ENSG00000258411, ENSG00000258415, ENSG00000258425, ENSG00000258446, ENSG00000258457, ENSG00000258463, ENSG00000258465, ENSG00000258469, ENSG00000258524, ENSG00000258529, ENSG00000258539, ENSG00000258568, ENSG00000258569, ENSG00000258595, ENSG00000258611, ENSG00000258620, ENSG00000258623, ENSG00000258633, ENSG00000258653, ENSG00000258655, ENSG00000258656
